# HP_DROOLING

Organism: Homo sapiens
Source: MSigDB 2026.2.Hs, Human Phenotype Ontology

Drooling. Drooling is the overflowing of saliva from the mouth. [https://orcid.org/0000-0002-0736-9199, PMID:15202698, PMID:19236564]

Members (173):
ADGRG1, ALS2, ANG, ANKLE2, ANXA11, AP4B1, AP4E1, AP4M1, AP4S1, ARX, ATP10A, ATP1A3, ATP6AP2, ATP7B, ATRX, ATXN2, ATXN7L3, BCORL1, CACNA1I, CAMTA1, CCNF, CERT1, CFAP410, CHAMP1, CHCHD10,
CHMP2B, CLDN11, CTSH, DAO, DCTN1, DDC, DEAF1, DLAT, DLK1, DNM1L, EIF2S3, ELFN1, ERBB4, EXTL3, FBLN1, FBXO28, FIG4, FOXG1, FOXP1, FOXP2, FUS, GABBR2, GABRA1, GABRG2, GFM2,
GLE1, GLT8D1, GNS, GPT2, GRIK2, GRIN2A, GRIN2D, GTF3C3, HCRT, HDAC4, HERC1, HIVEP2, HLA-DQB1, HLA-DRB1, HNRNPA1, HNRNPH2, HPDL, INPP4A, ITPR1, KCNC2, KDM6B, KICS2, KIF15, KLHL20, LMNB2,
LNPK, LRP12, MATR3, MBD5, MECP2, MED12, MED27, MEG3, MOCS3, MOG, MRE11, MSL2, MTHFS, NAA20, NALCN, NAXD, NEFH, NEK1, NEXMIF, NFIX, NONO, NOTCH3, NRXN1, NTNG2, OCA2,
OPTN, P2RY11, PAK3, PCDH19, PCGF2, PDE10A, PFN1, PI4KA, PIGL, PLA2G6, PMP22, POLR3A, POLR3B, POU3F3, PPFIA3, PRPH, PRPS1, PTPA, RAB11B, RNU2-2, RNU4-2, RSRC1, RTL1, SATB1, SATB2,
SCN1A, SCN1B, SCN2A, SCN9A, SERAC1, SETD5, SH3TC2, SHMT2, SLC16A2, SLC1A4, SLC25A12, SLC9A6, SLC9A7, SMARCA2, SNAPC4, SNRPN, SOD1, SPART, SPEN, SPTBN1, SPTSSA, SQSTM1, SRPX2, STRADA, SYNGAP1,
TAF15, TAF4, TANGO2, TARDBP, TASP1, TBK1, TBX1, TNFSF4, TREM2, TTI1, TUBB2B, UBE3A, UBQLN2, UGGT1, UNC13A, VAC14, VAPB, VCP, VPS13A, ZBTB11, ZC4H2, ZEB2, ZNF365

Exact source: HP:0002307
